mmu-miR-155-5p (part 3 of 3)
Mus musculus, DIANA-TarBase v9

Targets supported by RNA-Seq, RPF-Seq, continued:
Insyn1, Atp6v0a4, Zfp78, Gng12, Mlst8, Rsad2, Slc6a6, Gm5150, Fam72a, Spindoc, Mtfmt, Vma21, Ifit1, Zc2hc1c, Rpl21, Pebp1, Traf6, Vsir, Duox1, Glo1, Tmem62, Rnasek, Rnf103, Slf1, Zfp692,
Mfsd4b3-ps, Mief2, Cks2, Carhsp1, Tent5c, Mt2, Sapcd2, Tead4, Cpap, Ms4a6d, Aox3, Chd1l, Zbed4, Ldlrap1, Poc5, Pik3c2b, Mns1, Stx1a, Prkg1, Hspa1b, Tmem41b, Rpl23a, Mrpl34, Snx21, Slc38a6,
Crybg2, Zfp1006, Tbck, Tgtp1, Taf4b, Dnajb6, Kdm4a, Hddc3, Zfp770, Ctdsp1, Acta1, Ccdc15, Rhebl1, Cnih2, Cdc20, Wdr76, Ggct, Negr1, Nrp1, Cmya5, Msrb2, Sap30l, Mms22l, Cdk8, Gstm4,
AY358078, Commd10, Pars2, Tfdp1, Ndufb4, Tha1, Ifi211, Sla2, Cenpu, Pyurf, Lrp1, Sec61b, Depdc1a, Id4, Exo1, Zfp810, Dhx40, Pigf, Irag1, Cage1, Zfp949, Il17rd, Eepd1, Ap5b1, Hsd11b2,
Opn3, Rabl2, Gm5431, Thbs1, Rps12, Isoc1, Tubb4b, Coa3, Cyb561d2, Wdr54, Rps13, Pon3, Slc49a3, Pex10, Dnal1, Rab20, Entpd4, Rtl6, Dusp6, G6pdx, Camk2n2, Glis1, Chst7, Gbp2b, Abcd2,
Themis2, Map7d3, Atpsckmt, Irgm1, Mmp10, Plat, Cklf, Il12a, Camk2n1, Slc16a9, Synm, Saysd1, Ptpre, Eml5, Proser3, Utrn, Rpl36al, Rab40c, Dnph1, Slfn3, Snrnp35, Zfp787, Spata9, Cenpp, Clec3b,
Kif3c, Mpeg1, Snrnp25, Tmem144, Ostn, Csf1, Gpr155, Rpap3, Sorbs1, Ebf1, Ntaq1, Mis18a, Tatdn1, Nts, Timm21, Spire2, Sned1, Slc33a2, Ppp2r3c, Syde2, Ncoa4, Maml3, Tcea2, Mrpl42, Pgap2,
Slc6a20a, Styx, Snrpg, Lmln, Hoxa3, Carns1, Btn1a1, Ptges3, Kifc2, Fabp7, H2-Q10, Wdr44, Rgcc, Slc1a7, Nopchap1, Wdr83os, Cldn10, Selp, Angptl7, Myl6b, Hpdl, Fsd1l, Col15a1, Stox1, Brca2,
Ccl11, Vps37c, Fzd4, Fbxl22, Gm3604, Klhdc1, Wdr19, Scg2, Tuba1c, Fbxw17, Stmn1, Ccr1, Noct, Nppb, C1galt1, Cdkn2d, Sh2d5, Fancd2, Ap4s1, Dennd1a, 2810408A11Rik, Sntb2, Fcrla, Slc19a2, Csf2ra,
Cdca7l, Rpl13, Garin1a, Rrp12, Epha1, Dnai2, Tmem129, Faah, Frmd6, Mfsd11, Grem2, Foxs1, Cog3, Rmp24, Rps16, Ppt1, Sp140, Usp20, Fabp5, Rpl10a, Metrn, Afp, Tmem69, Mapk3, Zfp628,
Aunip, Trpt1, Cyb5r2, Fosl1, Srr, Nherf1, Lurap1l, Slc10a3, Ly6k, Pih1d2, Lin52, Polq, Tcf7, Id3, Sipa1l2, 3830403N18Rik, Gfod1, B4galt6, Cfap119, Trappc6a, Sap30, Rnf181, Tmem26, Neurl2, Pex11b,
Pof1b, Nefh, Ccl8, Pold1, Ppp1r13b, Pole, Gpatch2l, Atp6v0c, P2ry2, Klf5, Hint2, Bmper, Tshz3, Ift74, Rhbdl3, Siah1a, Dyrk1b, Armc7, Crisp3, Tmem63a, Plekha4, Nanos1, Cyp27a1, Phpt1, Fbln1,
Fam193b, Mcm3, Cyp2b13, Zfp763, Mterf2, Fzd5, Epm2aip1, Ankrd9, Kyat3, Ptges, Rrm2b, Entpd7, Tmem106c, Ptdss2, Gpt, Fry, Zfp385a, Isl2, Mtrf1, Smim13, Elmo3, Camkk2, Zfp558, Plekhg4, Creb3l4,
Polr2h, Itga9, Ganc, Tedc2, Arhgef19, Ube3d, Map3k5, Crybg1, Cbx1, Zfp938, Fam228b, Tmbim1, Cdk10, Mocos, Ggta1, Ccdc39, Zfp947, Narf, Mrpl27, Lsm10, Gmnn, Plekhg2, Stard4, Pole3, Itgb7,
Lrr1, Rab7b, Cyp2u1, Chmp1b2, Lyrm2, Mttp, Pdxk, Slc44a1, Erbb3, Slc12a5, Akip1, Mcee, Cep72, Cmklr1, Nat8f5, Lyrm9, Prim2, Mafk, Lag3, Fndc4, Ank, Camkmt, Mapkap1, Gla, Erf,
Zfp120, Fan1, Uqcc4, Fabp4, F11r, Zfp128, Cxxc5, Tceal1, Srsf3, Slc36a1, Mcoln3, Kctd14, D630045J12Rik, Ctdp1, Col17a1, Cep41, Zfp58, Gstk1, Alg12, Mafa, Serp1, Rpsa, Hoxc6, Rasl11a, Dhcr7,
Dapk1, Cdc45, Insl6, Arhgef10, Creld1, B3glct, Gins2, Eif2s3x, Zfp874b, Hic2, Sema7a, Cfap210, Itsn1, Tmeff2, Tmem202, Ddx11, Dnaaf3, Rom1, Rab33b, Wfs1, Faap24, Ube2r2, Plcxd2, Zfp174, Plpp3,
Pop5, Prob1, Igfbp4, Troap, Awat2, Hacl1, Cd3e, Rasl11b, Srd5a1, Rbks, Trp53rkb, Ccdc87, Lacc1, 1700030J22Rik, Fsip1, Htatip2, Ctdsp2, Rgs18, Hr, Slc38a7, F2rl1, Endod1, Ankrd39, Antkmt, Rhd,
Hhat, Klf11, S100a11, Bhlhe22, Cat, Usp12, Nmur1, Unc119, Lpar6, Ccdc148, Dmxl2, Sag, Krt10, Gm614, Zswim1, Ccdc157, Kcnk3, AW146154, Bbs4, Cyb5r4, Mien1, Piga, Gclc, Rp9, Tmem68,
Eef1akmt2, Zc3h12d, Tln2, B4gat1, Tmem140, Gm14325, Chchd10, Rpl35, Rpl37a, Nop16, Cyp4f17, Pcyox1l, Tbp, Nhsl2, Slc35b4, Ppp3cc, Tagap1, Wasl, Fgf7, Cnn2, Ptp4a1, Polr3k, Ttc21b, Inpp5b, Zfp113,
Slc27a3, B3galt4, Nlrc4, Iqsec2, Grb14, Wdpcp, Mical2, Hsd17b11, Utp23, Timm29, Slc6a7, Tnni3, Plk4, Dync1li2, Cspg5, Galnt4, Tmtc4, Gimap6, Zbtb8os, Rtl1, Zfp579, Inpp5a, Myo1d, Rgs1, Zfp521,
1700003E16Rik, Gnaz, Pitpnc1, Rmnd1, Pkd1l3, Ifi207, Cspg4, Tmem170b, Mterf1a, Fam174c, Spa17, Ube2e1, Zfp759, F2rl3, Tmem260, Rab6b, Orc1, Dbp, Kcns1, Wdr93, Alpk2, Hopx, Pdlim7, Bcl2a1a, Tmem263,
Ulbp1, Mylip, Aplf, Tm7sf2, Ei24, Tmem120a, Atp6v0a2, Tst, Hyls1, Sh2b2, Zmat3, Ephb6, Sumf2, Icam5, Rnf5, Rchy1, Atg4c, Mreg, Phb1, Orc5, Mplkip, S100a3, Ccdc12, Polr3f, Bcan,
Tubb2a, Rdh5, Praf2, Lrrc32, Abracl, Msrb3, Sel1l3, Epm2a, Tcea3, Ybey, Actc1, Plekhg1, Ermard, Traf3ip3, Zfp3, Adamts14, Smpd3, Gsap, Zfp354b, Mboat1, Exd1, Apobec1, Xylb, Rangrf, Nlrp1b,
Nlrp6, Papolb, Slc41a2, Hadh, E2f1, Klhdc8a, Oas3, Insr, Kbtbd3, Numbl, Smtn, Xrra1, H2bc27, Hes1, Adamdec1, Arsa, Zftraf1, Slc27a1, Alg1, Klhl36, Fibin, Cmas, Hlf, Glb1, Cep295nl,
Prkg2, Mettl25b, Bad, Melk, Crip1, Sfn, Plekhf2, Dele1, Ctsl, Yap1, Klk8, Lrp11, Fancg, Nlrp2, Slc25a26, Lmcd1, Gimap9, Nfatc2ip, Rpl12, Cdk20, Rufy1, H2ac8, Mtfp1, Ghr, Plekhb1,
Ftsj1, Slc25a22, Mpp1, Henmt1, Sclt1, Pold3, Gltp, Atp8a1, Sord, Skint6, Adissp, St3gal4, Glrx2, Ckap2, Pex26, Cdkl5, Prmt2, Prkcg, Rab29, Jmjd6, Spry4, Gemin8, Zscan18, Nkiras1, Dars2,
Rwdd2b, Trim36, Bpgm, Mcm9, Nlk, Chek1, Mex3b, Hook1, Gm10778, Hsf2bp, Erg28, Bak1, Magea9, Pilra, Oscp1, Zc3h3, Pir, Brca1, Mocs1, Gtpbp10, Trappc2l, Spc24, Hoxa2, Nacad, Lpp,
Rab39b, Pkp3, 1600014C10Rik, Emb, Tnfrsf21, Bbip1, Mbd4, Rps27a, Cryz, Ncan, Tmsb15l, Sirt5, Tiam2, Fbrsl1, Sesn1, Snrpc, Ap1s3, Lhx8, Adat2, Prr7, Cd2, Pierce2, Mtmr11, Izumo4, Fzd7,
Phospho2, Ldlrad3, Ppp1r2, Sergef, Acta2, Lrrc49, Rnf13, Xrcc5, Mmp3, Naif1, Alg6, Nr2f6, Slc37a3, Elovl6, Atosa, Ift88, Ogfod3, Hpcal1, Mvd, Mtcl3, Stil, Micall2, Slc48a1, Rpp40, Aqp3,
Neil3, Spag4, Frg1, Coprs, Zfp955a, Rnf32, Cdkn2aip, Zfp455, Shld2, Dnai4, Tasl2, Mbtps2, Zfp773, Tars3, Nynrin, Chml, Adgrv1, Zfp985, H4c2, Igtp, Xlr4a, Nop9, Chchd2l2, Lasp1, Klhl10,
Pld1, Zc3h12b, Impdh2, Plod1, Ppp1r13l, Peg12, AI429214, Galk2, Crbn, 5730507C01Rik, Mthfd1l, Mfsd6, Gap43, Adamts10, Arhgef7, Fbxl17, Ffar3, Rhpn2, Ttf2, Plscr1, Zfp28, Gba2, Tnfsf18, Ube2s, Map3k9,
Cldn19, Tmx4, Dhrs11, Tacstd2, Npl, Cx3cl1, Sh3bp1, Spata6, Uck1, Niban2, Rftn2, Slc2a1, G3bp1, Tbcb, Coro1c, Egln3, Dusp8, Cep126, Trappc2, Gnpda1, Ung, Meox1, Mis18bp1, H4c9, Lrrc17,
Slc5a8, Malt1, Zdhhc24, Nradd, Zfp709, Triap1, Gdpgp1, Gnpnat1, H2-DMa, Slc22a4, Mdp1, Hk2, N4bp2l1, Rtp4, Vav2, Zfp273, Ankrd50, Zfp72, Strip2, Cdo1, Garnl3, Slc4a8, Sugct, Pard6a, Cyren,
Il16, Samd14, Rnf7, Tfcp2, Pdzd4, Samd1, Paqr3, Lsm3, Tmsb15b2, Ptrhd1, Frg2f1, Rac3, Srp9, Tob1, Slx1b, Sppl2b, Nckap5, Slc35f2, Rps8, Znfx1, Otub2, Zbtb48, Fancf, As3mt, Dmac2l,
Atpaf2, Zfp821, Klf15, Mapkapk5, Bmp1, Dpt, Ribc1, Egf, Ttll1, Gucy2c, Cdh1, Ap5z1, Gzf1, Uqcrfs1, Mif, Arhgap6, Dzank1, Fbxo10, Eif1a, H2bc21, Vdac3, Zfp600, Prss53, Amigo1, Arrdc1,
Agrp, Pts, Ift70a1, Slc35e2, Mus81, Serpine2, Clcn2, Nemp2, Impa2, Gbe1, Kat2b, Zfp839, Zscan21, Uqcrb, Drc8, Samd5, Cd5, Fam135b, Dna2, Carmil1, Brip1, Ubxn2a, Zbtb26, Tgfbi, Mad2l1bp,
Wwp1, 4930579G24Rik, H1f10, Pigl, Birc3, Rbm4b, AB124611, 2300009A05Rik, Fhl4, Pigh, Abhd6, Stam, Ctse, Mylpf, Zap70, Higd2a, Letm2, Cth, Pappa2, Zfp867, Smim15, 1810055G02Rik, Wdr35, Zfp383, Ldlrad4,
Tmcc1, Bbc3, Dap, Zbtb2, Cplx2, Btbd1, Kcnd1, Bbs5, Pmm2, Slc1a3, Tssk6, Ass1, Nipal1, Dtl, Fam234a, Ccdc125, D17H6S53E, Cdc26, Atad2, Tmem141, Casp9, Zfp882, Perp, Sbk1, Lpar4,
Gm45713, Pgpep1, Haus4, Paqr4, Borcs6, Epop, 4833420G17Rik, Rpain, Ndnf, Zfp82, Zfp786, Cpped1, Wsb2, Sft2d1, Il27ra, Pglyrp2, Zfyve1, Lynx1, Rpl24, Aipl1, Retsat, Hrob, Abhd8, F5, Bdkrb2,
Rbm3, Prkaa2, 2610318N02Rik, Fitm2, Bend6, Zmynd10, Dlgap5, Cd70, Pnpla6, Zik1, Tifab, Atpaf1, Xxylt1, Pclaf, Mrpl55, Timm10, Akr1b7, Tbca, Pole2, Rapgef2, Tnfaip2, Stap2, Kcnk10, Zfp808, Tmem169,
Pnp2, Dyrk3, Efcab5, Trpm6, Prox2, Elac2, Vma22, H2-Q2, Nscme3l, Ccdc62, Dffb, Fbxo4, Rbms2, Rpl11, Rnaseh2c, Mcoln1, Znhit2, Pde7a, Ccdc102a, Slc25a30, Capn10, Utp25, Veph1, Gstt2, Dusp7,
3300002I08Rik, Ttc39a, Zfp747l1, Adam19, Cep83, Immp1l, Ccdc88b, Myo18b, Ndufb11, Timm22, Igfbp5, Lgr6, Trp63, Slc25a47, Cep128, Pdss1, Gvin1, Sptssa, Efna5, Dynlt3, Il3ra, Pi16, Rbbp9, Ficd, Isca2,
Dapp1, Cplane1, Pabir2, Cc2d2a, Bfsp2, Dnaaf19, Zfp458, Pin1rt1, Mcam, Csgalnact2, Coa5, Synpo2, Pgap6, Itga10, Zfp40, Polr1has, Tmem17, Mrto4, Pradc1, Klk14, Ubald1, Nim1k, Tmem242, Mob3b, Xndc1,
Inka2, Ttll5, Ripk2, Pard3b, Phf19, Znhit3, Lama3, Slc2a13, Plk2, Nap1l3, Kif26b, Zfp109, Slc38a9, Pgam2, Ereg, Parm1, Isoc2b, Hmgcr, Fam180a, Ttc41, Fundc2, Polr2d, Dand5, Dusp23, Ank1,
Slc11a1, Slc9a9, Ccdc40, Nrxn1, Slc17a9, Mastl, Polr3g, Srp54c, Mgam, Scn7a, Psrc1, Zdhhc4, Zfp872, Timcc, Hmgb2, Dpy19l4, Pigyl, Xkr8, Csrp2, Rbm48, Zfp46, Notch1, Ppp2r3a, Per3, Cdh5,
Tonsl, Oaf, Adrb2, Ghdc, Cnrip1, Hdac1, Zfp607b, Decr2, Pstpip1, Traf3ip2, Gpc2, E2f6, Cd244a, Fbxl20, Mylk2, Zfhx3, Cd8b1, Alox5ap, Rassf6, Baiap2l1, Tirap, Abca6, Osr1, Etv5, Kif13b,
Slc9a4, Vash2, Tesk1, Dpep2, 9430038I01Rik, Gmcl1, Calml3, Trmt11, Tmem19, 1700109H08Rik, Ube2t, Klhl21, Dgkq, Eme1, Elk1, Oasl2, Ccdc85b, Ndufab1, Gm49405, Mpp2, Mrpl41, Pwp2, Cpt1b, Cdip1, Fzd9,
Vps45, Trmt10a, Acaa1a, Cdkn1a, Zfp422, Timmdc1, Klhl23, Snta1, Plpp6, Zfp213, Nipsnap3b, Cnn1, Adcy7, Fap, Bcdin3d, Snrpe, Tecpr1, Nmrk1, Cradd, Slc25a15, Brd8dc, Lhpp, Itgax, Lsm1, Samd11,
Clec11a, Catip, Rapgef3, Cebpzos, Wdr5b, Commd8, Fbxo34, Mgp, Sertad4, Tg, Ulk3, Wasf2, Cdnf, Wwox, Ropn1l, Tifa, Stmn2, Wdr25, C330018D20Rik, Emid1, Carmil3, Clec16a, Txndc9, Cenpq, Pwwp3a,
Nr4a1, Jup, Pi4k2b, Sfxn5, Elac1, Rgs2, Zfp606, Alg9, Epsti1, Frrs1, Zfp933, Pygm, Zfp459, Klf8, Mterf1b, L2hgdh, Zswim6, Tjp2, Irak1bp1, Tsga10, Odf2l, Tmem143, Ccr5, Macir, Cc2d1b,
H3c4, Mpg, Zfp612, Rbmxl1, Cyp2r1, Cab39l, Saa3, Celsr2, Plxnb2, Gli1, Ptpn6, Afap1, Rplp2, Tle6, Lst1, Tbc1d5, Gtpbp8, Meak7, Dmpk, 4930550C14Rik, Piwil2, Poglut2, Hapln4, Vamp3, Kpna2,
Itpka, Dnajb13, Klhdc10, Mapda, Adam11, B230217C12Rik, Shb, Def6, Cbx2, Wipi1, A1cf, Ttll11, Dhrs4, Bcl11b, M1ap, Guk1, Slc15a2, Ifi44, Hoxb4, Paxx, Tigd2, Pex1, Snu13, Rpusd3, Pask,
Rragb, Ippk, Clcn1, Dll4, Ss18l2, Lyn, Bbof1, Ugdh, Slc66a1, Chrnb1, Mmachc, Cyb561d1, Xaf1, Cmpk2, Krt23, Tex261, Pcdhgc4, Ndufs5, H3f3a, Higd1a, E2f3, Tcim, Zfp442, Sgca, 1700066M21Rik,
Zfas1, Dcxr, Dnajb9, Mthfsl, Rab3c, Tnfrsf23, Pola2, Qtgal, Thsd7a, Fgfbp3, Lrguk, Timeless, Rnf31, Myo5c, Lrrc28, Il23a, St6gal1, Ctbs, Garem2, Nuak1, Ttll3, Snap47, Pomt2, Abhd14b, 9030624G23Rik,
Pirb, Ttl, Pnpla7, Mxd3, Ccng1, Kdsr, Ric8b, Zfp14, Mthfs, Cyth4, 4933430I17Rik, Ckap2l, Tyms, Sdc3, Ccr4, Omg, Gpr84, Ndufaf8, Cfp, Il17d, Mogat2, Mtrf1l, Cxcl16, Tnnt2, Trim47,
Tubb2b, Arl5c, Pde4d, Zfp937, Wrap73, Zfp764l1, St6galnac4, Ptgr3, Fzd3, Mrps18c, Sirt3, Slc25a42, Mafb, Phf13, Ccnb1, Prrg4, Tecta, Iba57, Jmjd4, Gtsf1, Vcp, Suv39h2, 2310022B05Rik, Net1, Rps29,
Mr1, B3gnt5, Manea, Slc26a11, Nherf2, Bloc1s3, Tob2, Asb4, Cracr2b, Slc25a40, Dgcr8, Ndc80, Diras2, Nudt6, Cry1, Samd10, Rasl2-9, Gpatch3, Arl8b, Nifk, Sycp1, Junb, Wac, Ift81, Amer1,
Cxcl2, Fos, Nckipsd, Dimt1, Il6ra, Yif1a, Idua, Kif4, Lrrtm2, Bambi, Mmp19, Kif20b, Rnf215, Socs5, Ccl2, Rab39a, Etaa1, Hoxc5, Irgq, Lrrc20, Espnl, Zfp953, Nthl1, Zbtb8a, Mix23,
Cfap43, Miso1, Bsn, Catsper2, Hdx, Cmtm4, Nlrp10, Arl16, Ankrd37, Rin3, Otud1, Rpl9, Mcu, Ly6c2, Cd68, Ankrd24, Stimate, Hoxa4, Ntn4, R3hcc1, Gipc3, H2bc13, Met, Ercc6l, Eva1a,
Lysmd3, Tcaim, Ifitm3, Aldh3b1, Zkscan7, Mnmip1, Zfp35, Cenpx, Osgin1, Ttc32, Mtcl2, Ankle1, Phf21b, Cadm4, Hck, Serpina3i, Zfp119a, Ufm1, Tagln, Oas2, Pde7b, Acsf2, Spr, Hmgn5, Zfp948,
Ccdc107, Slc25a29, Dnajc28, Mob3c, Ren1, Arhgap10, Gm527, Trib2, Ankmy2, Slc41a3, Hnf1b, Abtb1, Acap3, Map3k8, Ppl, Zfr2, Med29, Neto2, Pcgf5, Cd99l2, Fkbpl, Ccdc122, Slc17a6, Magea8, Hoga1,
Per2, Kdr, Drc4, Morn1, Ica1, Glrb, Elmod3, Uqcc6, Cgas, Engase, Abtb3, Mtf2, Nkapl, Smoc1, Polg2, Apmap, Hsd17b7, Morn4, Hmgn1, Lrrc61, Bmyc, Tcf19, Dhx58, Fam217b, Ninj1,
Cacna1i, Cep70, 4930503L19Rik, Tmem234, Bmf, Neurl1b, B3gat3, Pheta1, Tmed10, Rubcnl, Nprl2, Usp53, Pabpc6, Sec31b, Slit3, Rbm4, Intu, Ednra, Nadsyn1, Pigc, Uxs1, Ccdc92, Defb41, Zfp69, Ovgp1,
Gdpd2, Epha7, Marveld2, Hcar2, Prorsd1, Polr3h, Cdc42bpg, Apod, Scrn2, Trpm2, Tbc1d32, Rpl10, Ccdc50, Heatr1, Lysmd2, Eif4ebp3, Tcam1, Cdkn2a, Trappc1, Spopl, Rab11b, Mtcp1, Scd4, St3gal2, Fadd,
Rtl3, Agpat2, Macc1, Sdf2l1, Slc35d2, Pop1, Zfp382, Ifi205, Rdm1, Immp2l, Extl2, Slc25a28, Egfr, Mtfr2, Zmym6, Jmjd7, Xrcc2, 1700037C18Rik, Fst, Kctd11, Trim7, Ogdhl, Zdhhc1, Mrpl13, Chtf18,
Cenpi, Trim46, Abca1, Lyz2, Slc16a13, Lrrc8b, Tusc2, Gorasp1, Fstl3, Cplane2, Rnf43, Myh11, Enthd1, Krcc1, Tmem179, Rap2a, Agmo, Eif1, Ccdc90b, Rpl5, Ssh3, Akap12, Fbl, Bloc1s4, Polr2c,
Tnfrsf4, Pacsin1, Wfdc17, Ech1, Smpd2, Mcm7, Mrps33, Rit1, Mmut, Zfp870, Rce1, Coxfa4l2, Ccdc167, Slc22a5, Cdpf1, 4921524J17Rik, Rnf150, Gnat2, Smpd5, Nipsnap1, Rps17, Cxcl1, Abitram, Angpt2, Avil,
Asf1b, Scd1, Gmds, Cox20, Gdpd1, Smim3, Ormdl3, Acvrl1, Zfp59, Hecw1, Ptpn5, Mgarp, Tgfb2, Sec14l2, Ctif, Zrsr1, Parp12, Agfg2, Wdfy4, Fancl, Sh2d4a, Zpbp, Rnase6, Prps1l3, Fmo5,
Islr, Dnaja1, Gjb5, Trem3, Ces1a, Cdc14b, Atg4d, Jade3, Krabd3, Fahd1, S1pr2, Rnf141, Cenph, Hells, Zfand1, Lama2, Prdx4, Wdr11, Tgds, Ccdc28b, Pigw, Arrdc2, B9d2, Oard1, Rab24,
Cd302, Dgkh, Ltb, Tlr3, Zfp365, Sgsm3, Ramp3, P2ry13, Zfp959, Cecr2, Cldnd2, Prelid2, Mfap4, Txlng, Slc30a1, Retnla, Pml, Rfk, Cep76, Natd1, Hpf1, Myl9, Tmem100, Ppp1r35, Fam221a,
Tbc1d10c, Sh2d3c, H3c2, Tmem97, Yipf6, Fchsd1, Cyb561a3, Ptch1, Slc22a21, Ppia, Tm6sf2, Lipt1, Kbtbd8, Frat2, Chst3, Lamtor1, Rpl36, Gsto1, Rnf135, Clspn, Iigp1, D16Ertd472e, Apon, Zfp873, Ccdc82,
Ccdc89, Clec4e, Samd15, Ctnnbip1, Fbxo48, Chek2, Il18rap, Rtca, Col27a1, Itgb1bp1, Rxylt1, Acad12, Atp5me, Hspb2, Rasgrp1, Ethe1, Adora2a, Fxyd1, Mapk11, Phf1, Trmt13, Cars2, Efna4, Zfp963, Pycr1,
Mtap, Arhgap28, Astn2, Rpgrip1l, Sla, Msh2, Tmppe, Trim68, Map3k13, Abcd4, Samd9l, Nudt2, Poglut1, Dnmbp, Pphln1-ps1, Sema4g, Invs, Anapc10, Cbr4, Cntn3, Synpo2l, Cep97, Ggt7, Klk10, Lpcat4,
Cct6b, Dnajc30, Oxsm, Nectin1, Ggn, Dram2, Zfhx2, Nck2, Fbxw5, Mipep, Arhgdig, Calr3, Stxbp3, Akr1b10, Ccdc138, Sec16b, Psmc3ip, Fbxl8, Arid4a, Col2a1, Rft1, Gys1, Nudt16l1, Zfp944, H1f0,
Ppargc1b, Peds1, Snn, Vhl, Lmbr1l, Col10a1, Chaf1a, Ccn2, 1700008O03Rik, Siglec1, Ly6i, Arrdc3, Ankrd49, Atxn2, Acad10, Haus5, Xrcc3, Sft2d3, Fam219a, Cdh11, Arhgef33, Ppbp, Adipoq, Phf11d, Socs2,
Tubgcp6, Terf2ip, Pde8a, Crip2, Napepld, Tdg, Taco1, Foxm1, Sigirr, Fyb1, Gpsm2, Srp54a, Cirsr, Csad, Gbp2, Il1rl1, Zfp951, Dnajc17, Serhl, Klhl24, Cops9, Cd7, Orai3, Dolk, Ripk3,
Fblim1, Enkur, Cxcl5, Ano3, Mblac2, Ttc9c, Supt4a, Zmym1, Atoh8, Rab3a, Ift43, Uhrf1, Inafm1, Zfp597, Pomk, Acox1, Inmt, Anxa5, Cfap68, Osgepl1, Angpt4, Prss12, Tmem240, Chmp1a, Rassf7,
Fbxo5, Slc35f3, Bora, Mtrfr, Zbtb9, Galnt12, Thap11, Angel1, Tufm, H2-T5, Nubpl, Gpr63, Dusp19, Slc27a4, Cd3g, Bcar1, Phlpp2, Ptov1, Pstk, Mthfr, Spock2, C3, Ptchd4, 5730480H06Rik, Prdm9,
Zfp94, Adgrl1, Myo19, Sack1g, Pctp, Ip6k3, Zfp971, Dnaja4, P2rx4, Katnbl1, Tmem163, Ttc21a, Sumo3, Zfp784, Bnip3, Cyp46a1, Mon1a, Ccdc30, Pofut4, Tpra1, Agbl3, Gbp4, Vcam1, Lman1l, Gpsm3,
Gng5, Enpp1, Maoa, Lcn2, Zfp324, Nap1l2, Wdr20rt, Ralgds, Pyroxd2, Recql4, Lgals1, Slc8b1, Atg5, Ciao2a, Chrnb2, Katnip, Herc6, Man1c1, Acod1, Tmco6, Ubtd2, Zfp52, Zmym3, Lsm12, Pbld2,
Drc3, Kdelr2, Gstm1, Armcx6, Wdr90, Akr7a5, Mims2, Ly96, Vma12, Gm43302, Pdcd4, Tsg101, Hspa12a, Nat8f4, Aspg, Hmgn2, Oip5, Uros, Pald1, Oas1c, Cspp1, Hk3, Thnsl1, Nid1, Usp54,
Armcx4, Haao, Omd, Bbs10, Dscc1, Zfp607a, Gmfg, Cenpc1, Arhgef6, Nhsl1, Adh1, Tgif2, Zfp974, Cks1b, Tlr2, Zfp605, Rnd3, Tor4a, Crmp1, Zcchc3, Nucb2, Zfp24, Tns4, Zfp931, Gnpat,
Slc24a1, Skap2, Ppfia4, Apex1, 2310009B15Rik, Plekha8, Mgat3, Nrbf2, Ccrl2, Pmepa1

Targets supported by RNA-Seq, RPF-Seq, qCLASH (25):
- Trib1 (tribbles pseudokinase 1)
- Xk (X-linked Kx blood group antigen, Kell and VPS13A binding protein)
- Zfp65 (zinc finger protein 65)
- Txnip (thioredoxin interacting protein)
- Tuba1b (tubulin, alpha 1B)
- Kbtbd7 (kelch repeat and BTB (POZ) domain containing 7)
- Nfe2l2 (nuclear factor, erythroid derived 2, like 2)
- Ski (ski proto-oncogene)
- Ppp1cc (protein phosphatase 1 catalytic subunit gamma)
- Fancm (Fanconi anemia, complementation group M)
- Brme1 (break repair meiotic recombinase recruitment factor 1)
- Lamc1 (laminin, gamma 1)
- Ubr2 (ubiquitin protein ligase E3 component n-recognin 2)
- Dkc1 (dyskeratosis congenita 1, dyskerin)
- Bnip3l (BCL2/adenovirus E1B interacting protein 3-like)
- Sox12 (SRY (sex determining region Y)-box 12)
- Zfp960 (zinc finger protein 960)
- Rps27l (ribosomal protein S27-like)
- Rnf225 (ring finger protein 225)
- Cry2 (cryptochrome circadian regulator 2)
- Ubc (ubiquitin C)
- Cenpv (centromere protein V)
- Cop1 (COP1, E3 ubiquitin ligase)
- Rgp1 (RAB6A GEF compex partner 1)
- Pgap1 (post-GPI attachment to proteins 1)

Targets supported by RNA-Seq, qCLASH (35):
Pdp2, Tsc2, Scd2, Il9r, Hspa2, Fem1c, Usp39, Cyb5b, Lrp8, Agps, Eif3j1, C1qbp, Calm1, Ube2srt, Eea1, Ppp1r15b, Atic, Tmem38b, Sf3b4, Atp2a2, Clns1a, Aacs, Hsp90ab1, Ppp1r8, Pdcd6,
Pelp1, Ptar1, Ncapg, Echs1, Mki67, Sass6, Liat1, Usp22, Atg2a, Uprt

Targets supported by RPF-Seq (1196):
1110004F10Rik, 1700056E22Rik, 1700123O20Rik, 2310033P09Rik, 2310061I04Rik, 2410002F23Rik, 2410004B18Rik, 2510039O18Rik, 2610008E11Rik, 2810021J22Rik, 3110040N11Rik, 4930453N24Rik, 4933405O20Rik, 4933427D14Rik, 9130401M01Rik, A430033K04Rik, Aaas, Aasdh, Abca9, Abcg1, Abhd12, Abhd17a, Abraxas1, Abtb2, Acbd7,
Acot6, Acp3, Acp5, Acsl3, Actr10, Actrt3, Adamts12, Adamts16, Adamts5, Adat1, Adck2, Adm2, Adprh, Aff1, Afg2a, Agap3, Aggf1, Agpat1, Agtr2, Ahrr, Aif1l, Ak5, Akna, Akr1b1, Akt2,
Aldh1a1, Aldh1a7, Aldh4a1, Alg13, Alg2, Alg3, Alkbh1, Aloxe3, Alpk1, Alyref2, Amz1, Angpt1, Ankrd13d, Ankrd16, Ankrd46, Ankzf1, Aoc2, Ap1ar, Apba3, Aph1a, Aprt, Aqp2, Aqp5, Arap2, Areg,
Arfgef3, Arhgap22, Arhgap27, Arl10, Armc1, Arsk, Asap3, Asnsd1, Asxl3, Atf1, Atg4a, Atg4b, Atp1b3, Atp5pd, Atp6v0e2, Atr, Atxn7, B3galnt2, B3galt6, Bag3, Bag4, Bank1, Bbs1, Bbs2, BC004004,
BC005537, BC048507, Bcl2l12, Bcl6b, Bcl7b, Bicc1, Bicra, Bloc1s6, Bnip5, Bola2, Bphl, Brd9, Brf1, Brf2, Brinp3, Brox, Brpf3, Bst1, Btbd16, Btbd2, Bud13, C1d, C1qb, C2cd2, C2cd2l,
C4b, Ca13, Ca3, Camk2a, Capn2, Capsl, Card10, Casp14, Casp2, Castor1, Cav2, Cblc, Cbr2, Cbr3, Ccbe1, Ccdc120, Ccdc126, Ccdc159, Ccdc180, Ccdc51, Ccdc6, Ccdc61, Ccdc69, Ccdc77, Ccdc86,
Ccer2, Ccni, Ccser2, Cd163, Cd200r1, Cd209d, Cd300a, Cd300lb, Cd38, Cd52, Cd5l, Cd86, Cd9, Cdc37l1, Cdc42ep3, Cdc42se2, Cdc5l, Cdh3, Cdh6, Cdhr3, Cdk13, Cdk5, Cdkal1, Ceacam2, Cemip,
Cenatac, Cep152, Cep19, Cep20, Cep43, Cep57, Cep85l, Ces2g, Cfap184, Cfap20dc, Cgrrf1, Chfr, Chic1, Chkb, Chmp2b, Ciao2b, Cideb, Cilp2, Cimip3, Cisd2, Clec1a, Clec2g, Clec2m, Clec4a1, Clip2,
Clip4, Clk4, Cln5, Clpp, Clstn3, Clybl, Cmpk1, Coa6, Cog7, Col22a1, Col28a1, Commd5, Commd9, Coq10a, Coq10b, Coq2, Cotl1, Cox10, Cox14, Cpne8, Cpt1c, Creb3l3, Creb5, Crlf1, Csmd3,
Csnk1g1, Csrnp2, Cst6, Ctla2a, Ctla2b, Ctns, Ctsw, Ctxn1, Cuedc1, Cul9, Cybc1, Cyp26c1, Cyp2d22, Cyp2f2, Cyp4f40, Dalrd3, Dbil5, Dcaf12, Dcaf13, Dcaf4, Dcaf6, Dck, Dclre1b, Dclre1c, Dctn5,
Dctn6, Ddah1, Ddhd2, Ddx59, Ddx60, Deaf1, Dennd6b, Depdc5, Des, Dffa, Dgki, Dhx29, Dhx33, Dicer1, Dlx1, Dlx2, Dnajb1, Dnajb2, Dnajc14, Dnajc16, Dnajc2, Dnajc22, Dnajc27, Dnal4, Dnali1,
Dnlz, Dock6, Dpep1, Dpf1, Dph1, Dph6, Dph7, Dpyd, Drc2, Dsel, Dtd1, Dtwd1, Dtx2, Dtx3, Duoxa1, Dus2, Dym, Dynap, Dync1li1, Dynll1, Dynlt2b, E030030I06Rik, E230025N22Rik, Ebna1bp2, Ebp,
Echdc3, Ecm2, Edem2, Eef1akmt3, Eef1b2, Efhc1, Egfl7, Egr4, Ehd3, Ehhadh, Eid2b, Eif2ak3, Eif3m, Eif4a3l1, Elmod2, Eloc, Elp1, Emc3, Eno2, Enoph1, Epb41l5, Epha4, Ephx2, Esco1, Exo5,
Extl3, F3, F8, Faap20, Fam117a, Fam120c, Fam13c, Fam149a, Fam174a, Fam204a, Fam216a, Fam3a, Fam53a, Fam89a, Fam8a1, Fam98c, Fastkd1, Fastkd5, Fat4, Fbll1, Fbxo15, Fbxo22, Fbxo25, Fbxo36, Fbxo44,
Fbxo47, Fbxw4, Fbxw7, Fcf1, Fcrlb, Fcsk, Fdx1, Fer, Fermt2, Fes, Fgf10, Fgf21, Fgfr1op2, Fgfr3, Fgr, Fhip2b, Fhod1, Fhod3, Fibcd1, Fign, Fkbp9, Fkrp, Flot1, Flrt2, Fmc1,
Foxc1, Foxj2, Foxl1, Foxo6, Foxp2, Ftsj3, Fundc1, Fv1, Gab2, Galnt11, Gdap1, Gdap1l1, Gdf5, Gga3, Ggcx, Gid4, Gipc2, Gjb2, Gk2, Glt28d2, Glt8d2, Gm2a, Gm5113, Gm5134, Gmeb1,
Gmeb2, Gna11, Gng10, Gng11, Gng8, Gnl1, Gnl3, Golga7b, Gpalpp1, Gpbp1l1, Gpn1, Gpn2, Gpr137c, Gpr85, Gprasp2, Grb10, Grina, Grk6, Gskip, Gspt2, Gstm2, Gstm7, Gstp1, Gstt3, Gtf2h3,
Gtf2h4, Gtf2ird2, Gtf3c4, Gtf3c6, Gtpbp3, Gulp1, Gxylt2, H1f3, H1f6, H2-M10.3, H2-M11, H2-M3, H2-T22, H2ac11, H2ac12, H2ac7, H2bc12, H2bc22, H2bc3, H2bc7, H4c11, H4c12, Has2, Haus8, Hcn1,
Hcn3, Hdac10, Hdac8, Hdhd5, Hepacam, Hes6, Hexa, Hexim2, Hgsnat, Hint3, Hoxa6, Hrh2, Hsdl2, Htr2a, Htr5b, Hykk, I830077J02Rik, Icam4, Ice2, Idh2, Ifnlr1, Ift38, Ift52, Iigp1c, Ikzf2,
Il5ra, Ilrun, Impa1, Ing5, Inhbb, Inpp5e, Ip6k1, Ipo13, Iqce, Irak2, Isg20l2, Itih2, Itm2c, Itpkb, Itpkc, Jak3, Jam2, Jrk, Kcna4, Kcna7, Kcnab3, Kcnh2, Kcnn4, Kcnq5, Kctd13,
Kctd2, Kctd21, Kctd6, Kera, Khdrbs1, Kidins220, Kif19a, Kif1c, Kin, Kiz, Klf16, Klhl2, Klhl33, Klhl35, Klk1, Klrb1a, Klrc1, Klri2, Kptn, Krt24, Krt78, Lamc3, Larp6, Lax1, Lbhd1,
Lbp, Lclat1, Lcmt1, Lemd2, Leng9, Leprot, Lgr4, Lin37, Lins1, Lman2l, Lpin3, Lrch4, Lrp10, Lrp2, Lrrc46, Lrrc8d, Lrrc8e, Ltbp3, Ltk, Ltv1, Luc7l, Lum, Lyset, Lztfl1, Lzts3,
Magi2, Mak16, Mamstr, Man1b1, Man2a2, Mansc1, Map1lc3b, Map3k4, Map6d1, Mapk13, Mapkbp1, Mapre3, Marchf10, Marco, Mark4, Mars2, Matcap2, Matn1, Mblac1, Mbnl2, Mcat, Mcidas, Mcrip2, Mdfic, Med10,
Med22, Med31, Mertk, Metap1d, Mettl17, Mettl25, Mettl28, Mettl3, Mettl8, Mfsd12, Mfsd8, Mgmt, Mib2, Micall1, Mims1, Mkrn3, Mllt11, Mllt3, Mmp14, Mmp8, Mmrn2, Mob3a, Mocs3, Morn2, Morn5,
Mpp7, Mrgbp, Mrm1, Mrps15, Mrps26, Mrtfa, Msh3, Mst1, Mtg2, Mtmr12, Mtmr9, Mto1, Mycbpap, Myo7a, Myorg, Mzt1, N4bp3, Naa20, Nat10, Nav3, Nbeal2, Nckap5l, Ndst1, Ndst2, Ndufa2,
Ndufa7, Ndufb3, Nelfb, Neurl1a, Nexn, Ngfr, Niban3, Nit2, Nlrp1a, Nlrp4e, Nme7, Nob1, Noc3l, Nod1, Nol4l, Nos3, Nova1, Nova2, Noxo1, Npas2, Npas3, Npy1r, Nr1h5, Nr2c1, Nr2c2ap,
Nrcam, Nrip2, Nsmaf, Nsun4, Nsun6, Nt5c, Nudt13, Nudt19, Nupr1, Nxf3, Nxpe3, Nxpe4, Nxph4, Obi1, Odaph, Ogfod2, Oma1, Or4f61, Orc4, Osbp2, Osm, Otud4, Ovol1, P4htm, Padi2,
Pam, Paqr8, Parp2, Parp6, Pcdha10, Pcdhb12, Pcdhb13, Pcdhb16, Pcdhb17, Pcdhb3, Pced1a, Pcgf3, Pcnx3, Pcnx4, Pdcd5, Pde4a, Pdha2, Pdia5, Pdrg1, Pepd, Pet117, Pex13, Pex39, Pfdn6, Pfkfb1,
Pgm1, Pgs1, Phaf1, Phf11, Phf20l1, Phf7, Phf8, Phka1, Phykpl, Pi15, Pigx, Pik3r4, Pinx1, Pip4k2a, Pip4k2c, Pip4p1, Pitpna, Pitpnm2, Pla2g12a, Pla2g7, Plaat3, Plac8, Plcl1, Pld2, Plekhg3,
Plekhm3, Plxna2, Pms2, Pnma5, Pnpo, Pofut2, Pofut3, Poglut3, Pold4, Polm, Polr1b, Polr1g, Polr2i, Pon2, Popdc2, Pou2af3, Ppm1d, Ppm1l, Ppox, Ppp1r16a, Ppp1r37, Ppp1r9b, Ppp3r1, Pramel12, Prdm10,
Prdm4, Prelid1, Prelp, Prickle3, Prkra, Prl2c5, Prlr, Prpf18, Prpf39, Prss36, Prss41, Psma3, Ptchd1, Ptger2, Ptgr1, Ptn, Ptpn7, Ptprf, Ptprh, Ptrh1, Pttg1ip, Pus3, Pwwp3b, Pygo2, Qpctl,
Rab31, Rab32, Rab8a, Raet1d, Rapgefl1, Rasgrp3, Rasip1, Rassf1, Rassf2, Rbak, Rbis, Rbm12b2, Rbm15b, Rcan1, Rec114, Reck, Reln, Relt, Rem2, Rer1, Rfxap, Rgs17, Rgs3, Rgs9bp, Rhbdd3,
Rhobtb2, Rhoj, Rhot2, Rhox2h, Rhpn1, Rida, Ring1, Riox2, Ripk4, Rmc1, Rmnd5b, Rnaseh1, Rnd2, Rnf114, Rnf138, Rnf157, Rnf166, Rnf17, Rnpepl1, Ror1, Rpa2, Rpl14, Rpl15, Rpl22l1, Rpl31,
Rpl4, Rpl6, Rplp1, Rps11, Rps18, Rps21, Rps25, Rps4x, Rps5, Rps6, Rps6kb2, Rrp7a, Rrp9, Rsbn1, Rsc1a1, Rsl1d1, Rslcan18, Rsph1, Rsph4a, Rsph9, Rsu1, Rtl9, Rtn4ip1, Rwdd2a, Rybp,
S100a4, S100a6, S100a7a, S100a8, Sap25, Sap30bp, Sarm1, Scand1, Scap, Scd3, Scmh1, Scml4, Sco2, Sdk1, Sec11c, Secisbp2, Selenoo, Selplg, Sema3c, Sema3g, Senp2, Serac1, Serp2, Serpina3j, Serpina9,
Sestd1, Setd4, Setd6, Sfrp1, Sfrp2, Sgpp1, Sgsh, Sgsm2, Sh2d2a, Sh3bp5l, Sharpin, Shroom1, Siae, Sik1, Sirt7, Slc12a6, Slc12a7, Slc12a9, Slc16a7, Slc1a2, Slc22a23, Slc25a37, Slc25a43, Slc25a51, Slc29a4,
Slc2a4, Slc2a8, Slc35a4, Slc35b1, Slc35b2, Slc36a2, Slc37a4, Slc41a1, Slc4a11, Slc4a2, Slc67a2, Slc6a15, Slc9a1, Slc9a6, Slco1a6, Slurp1, Smad1, Smad6, Smarcd2, Smarcd3, Smim12, Smim24, Smim29, Smpd1, Smurf1,
Snai2, Snap25, Snapc5, Snrnp27, Snx22, Snx6, Sobp, Socs4, Sp6, Sp8, Spaca1, Spag6, Sparcl1, Spata2, Spcs2, Spint2, Spmip6, Spns1, Spred3, Srbd1, Srd5a2, Srf, Srp19, Srrd, Srsf10,
Srsf2, Ssbp2, Ssmem1, Stim1, Sting1, Stk36, Stk40, Stoml1, Strada, Stradb, Strip1, Stx18, Stxbp4, Suds3, Sult5a1, Supt20, Susd1, Sv2a, Svip, Swt1, Syn3, Syngr4, Synj2bp, Syt12, Syt17,
Szt2, Tada3, Taf3, Taf7l, Taok3, Tas1r2, Tasl, Tbc1d13, Tbcel, Tbk1, Tbxa2r, Tceal8, Tchp, Tcta, Tecpr2, Tefm, Tent2, Tet1, Tet2, Tex14, Tfpt, Tgfbr3l, Tgtp2, Thap3, Thoc7,
Thsd4, Tia1, Timm17b, Tinf2, Tjp3, Tktl1, Tlk2, Tlr6, Tm2d1, Tm2d2, Tm4sf4, Tm9sf5, Tma16, Tmem115, Tmem126a, Tmem127, Tmem138, Tmem14c, Tmem177, Tmem183a, Tmem185b, Tmem200a, Tmem203, Tmem278, Tmem42,
Tmem47, Tmem51, Tmem63b, Tmem82, Tmem98, Tmod1, Tmub1, Tmx3, Tnfaip8l2, Tnfrsf10b, Tnfrsf11b, Tnfrsf25, Tnfrsf26, Tnfsf12, Tnfsfm13, Tomm20, Tomm22, Top3a, Tpmt, Tpst2, Traf4, Trak1, Trappc6b, Treml2, Trim13,
Trim39, Trim63, Trim69, Trip6, Trmt6, Trnt1, Trpc2, Trpm5, Tsen34, Tspan12, Ttc12, Ttc7, Ttyh2, Ttyh3, Tuba3b, Tubb4a, Tubgcp5, Twist1, Tyro3, Tysnd1, Tyw5, Uap1l1, Ubald2, Ube2e2, Ube2q2,
Ube2v1, Ubox5, Ubp1, Ubtf, Ubxn2b, Uckl1, Ucp2, Ufsp1, Uhrf2, Ulk1, Unc13a, Uqcrh, Uri1, Urm1, Usp11, Usp13, Usp2, Usp21, Usp30, Uxt, Vamp5, Vars2, Vipr1, Vnn3, Vps13d,
Vps33b, Vps35l, Vps37b, Vps72, Vrk2, Vstm5, Vwa1, Wars2, Wasf1, Wasf3, Wdcp, Wdr31, Wdr47, Wdr70, Wdr75, Wdr89, Wfdc18, Wif1, Wnt10a, Wnt5a, Wrnip1, Xkr6, Xpc, Xpo5, Yeats4,
Yipf2, Yju2, Ykt6, Yy2, Zbp1, Zbtb22, Zbtb3, Zbtb49, Zbtb7b, Zbtb7c, Zc3h7a, Zc3h8, Zcchc17, Zdhhc14, Zdhhc16, Zdhhc20, Zdhhc3, Zdhhc6, Zdhhc8, Zfp105, Zfp12, Zfp142, Zfp146, Zfp180, Zfp202,
Zfp251, Zfp27, Zfp276, Zfp300, Zfp316, Zfp322a, Zfp345, Zfp354c, Zfp37, Zfp386, Zfp397, Zfp410, Zfp449, Zfp512b, Zfp53, Zfp560, Zfp563, Zfp566, Zfp595, Zfp608, Zfp61, Zfp619, Zfp637, Zfp667, Zfp687,
Zfp688, Zfp689, Zfp719, Zfp729b, Zfp780b, Zfp791, Zfp81, Zfp869, Zfp93, Zfp932, Zfp946, Zfp976, Zfp995, Zfpl1, Zfta, Zfyve19, Zfyve21, Zmat1, Znhit1, Zranb2, Zswim9

Targets supported by RPF-Seq, Western Blot, qPCR (1):
Nos2

Targets supported by RPF-Seq, qCLASH (8):
Rbm39 Eipr1 Gpd1l Mat2a Tbc1d8b Klf7 Cnbd2 Rev3l

Targets supported by qCLASH (56):
mt-Atp8 Tox4 Tcf7l2 Eif5b Stxbp5 Acvr1b Arih1 Foxo3 Fmnl1 Sik3 Dsg2 Slc24a3 Pes1 Esf1 Pfn1 Golga7 Dvl2 mt-Cytb Smndc1 Commd1b Gm8229 Gna13 Snx27 Hcfc1 Atp6v0d1
Aak1 Ube2n Crk Eif4g1 Vezt H2-Ea Ankhd1 Tmem33 Esrra Or8b1 Tusc3 Snx5 Blnk Ythdf1 Cct2 Smg5 Utp11 Eef1e1 Utp4 mt-Nd2 mt-Co1 Psmd8 Imp4 Vps29 Cdc34
Dusp11 Mnt Ttc8 mt-Nd4 mt-Co3 Cog5
